Organism: Homo sapiens
Source: Harmonizome dataset GO Biological Process Annotations 2015
Set type: biological process

Genes (13):
- PITX2 (paired like homeodomain 2)
- ID1 (inhibitor of DNA binding 1)
- BMP4 (bone morphogenetic protein 4)
- PLOD3 (procollagen-lysine,2-oxoglutarate 5-dioxygenase 3)
- MAPK8IP3 (mitogen-activated protein kinase 8 interacting protein 3)
- TCF21 (transcription factor 21)
- NODAL (nodal growth differentiation factor)
- FOXF1 (forkhead box F1)
- STK40 (serine/threonine kinase 40)
- SOX11 (SRY-box transcription factor 11)
- NOG (noggin)
- WNT7B (Wnt family member 7B)
- FGF8 (fibroblast growth factor 8)

Gene set: lung morphogenesis
The process in which the anatomical structures of the lung are generated and organized. (Gene Ontology, GO_0060425)
Link: http://amigo.geneontology.org/amigo/term/GO:0060425
